protein kinase A binding
Macaca mulatta, Gene Ontology annotations

Binding to a protein kinase A.

Identifier: GO:0051018
Synonyms: PKA binding
Parent terms: is a protein binding
Child terms with annotated genes: protein kinase A catalytic subunit binding (11); protein kinase A regulatory subunit binding (23)
Aspect: molecular function
Evidence codes: IBA biological aspect of ancestor; IEA electronic annotation

Genes annotated directly (1):
- AKAP11 (A-kinase anchoring protein 11): enables, IBA

Genes annotated directly: enables, IEA (15):
- AKAIN1 (A-kinase anchor inhibitor 1)
- AKAP10 (A-kinase anchoring protein 10)
- AKAP12 (A-kinase anchoring protein 12)
- AKAP13 (A-kinase anchoring protein 13)
- AKAP7 (A-kinase anchoring protein 7)
- ARL6 (ARF like GTPase 6)
- DACT1 (dishevelled binding antagonist of beta catenin 1)
- DACT3 (dishevelled binding antagonist of beta catenin 3)
- EZR (ezrin)
- LRRK2 (leucine rich repeat kinase 2)
- MYRIP (myosin VIIA and Rab interacting protein)
- RARA (retinoic acid receptor alpha)
- RPS3 (ribosomal protein S3)
- WASF1 (WASP family member 1)
- WASF2 (WASP family member 2)

Genes annotated directly: enables, IBA; IEA (5):
AKAP17A AKAP3 AKAP4 GSKIP SPHKAP

Further genes annotated to more specific terms (25):
- SOX9 (SRY-box transcription factor 9)
- WASF3 (WASP family member 3)
- KCNQ1 (potassium voltage-gated channel subfamily Q member 1)
- AKAP9 (A-kinase anchoring protein 9)
- ARFGEF1 (ADP ribosylation factor guanine nucleotide exchange factor 1)
- PRKAR2B (protein kinase cAMP-dependent type II regulatory subunit beta)
- RYR2 (ryanodine receptor 2)
- ARFGEF2 (ADP ribosylation factor guanine nucleotide exchange factor 2)
- AKAP1 (A-kinase anchoring protein 1)
- AKAP8 (A-kinase anchoring protein 8)
- PRRC1 (proline rich coiled-coil 1)
- ACBD3 (acyl-CoA binding domain containing 3)
- PRKAR2A (protein kinase cAMP-dependent type II regulatory subunit alpha)
- AKAP8L (A-kinase anchoring protein 8 like)
- TDRD10 (tudor domain containing 10)
- SMO (smoothened, frizzled class receptor)
- GSK3B (glycogen synthase kinase 3 beta)
- PRKAR1A (protein kinase cAMP-dependent type I regulatory subunit alpha)
- PRKACA (protein kinase cAMP-activated catalytic subunit alpha)
- CSK (C-terminal Src kinase)
- PRKAR1B (protein kinase cAMP-dependent type I regulatory subunit beta)
- AKAP19 (A-kinase anchoring protein 19)
- AKAP5 (A-kinase anchoring protein 5)
- AKAP14 (A-kinase anchoring protein 14)
- SPATC1L (spermatogenesis and centriole associated 1 like)
